Organism: Homo sapiens
Source: Human Phenotype Ontology gene annotations

Genes with this phenotype in their diseases (2):
- SOST (sclerostin): sclerosteosis 1 (OMIM:269500)
- LEMD3 (LEM domain containing 3): Isolated osteopoikilosis (ORPHA:166119, occasional)

Phenotype: Sclerotic scapulae
Increased density of the bony tissue of the scapula.
Identifier: HP:0001474
Parent terms: is a Abnormal scapula morphology; is a Increased bone mineral density
